Transcription factor: FOXF2 (forkhead box F2)
Species: Homo sapiens
Database: ChEA3, Enrichr query co-occurrence library
Content: the 300 genes that most often appear with the factor in gene lists submitted for enrichment analysis

Co-occurring genes (299):
FOXQ1 FOXC1 DLEC1 FOXF1 SNAI2 COL4A1 KLF4 COL1A1 CXCL12 PXDN CCN2 FOS CAV1 TBX3 TINAGL1 AURKB COL4A2 GATA6 CCN1 DDR2 THBS1 BHLHE40 LOXL2 SOX9 LOX
TIMP3 EPAS1 EGR1 IGFBP3 PRRX1 LPAR1 CYP1B1 IGFBP5 CXCL10 TGFBI SMIM29 ETS1 WNT5A PDGFRA SERPINB8 EBF1 COL5A1 ADAMTS1 FST MEIS2 NR2F2 GATA2 MEIS1 SLIT2 OSER1
FOXD1 NR2F1 NCOA3 CPA4 IGFBP7 MSX1 TBX2 SOX17 COL3A1 HLX FN1 MAFB LEF1 CCND2 ACTA2 THBD COL1A2 EFEMP1 PTGS2 SFRP1 PITX2 JUN CDH11 LUM TNC
PRDM1 TWIST1 ID3 DCN STC2 HTRA1 IRX3 PMEPA1 BDNF VCAN CCL2 SERPINE1 ADAM12 NPRL3 PLPP3 SOX7 BMP2 MYL9 ATF3 PXMP2 GREM1 HOXA5 NID1 MGP FLI1
TFAP2A RUNX1 GDF15 FLNC INHBA PDGFRB FLRT2 FBLN1 HAS2 COL12A1 PCDH7 FOXC2 EDIL3 CAVIN2 SGK1 AKAP12 KDR TGFB2 DKK1 GATA3 TBX15 LRIG1 NR4A2 FLT1 TAGLN
SPARC EDN1 FGFR1 SLIT1 THBS2 MLF2 FOXA1 ID1 HOOK2 EDNRA SOCS2 RUNX2 MECOM EGR2 SIX1 CCDC80 FHL2 CRISPLD2 EFNB2 ALDH1A3 PTP4A3 CNTN1 BMP4 MMP2 DAB2
CXXC1 EDNRB FBN1 COL15A1 ZIC2 COLEC12 CD44 EMP1 HIC1 MYLK PITX1 JAG1 COL6A3 ADM CFH ID4 GJA1 MSX2 IER3 TWIST2 EPHA2 GNG11 MN1 FOSB GEM
PTN CALD1 ADGRA2 PLAU NRP1 FSTL1 VEGFA TBX18 TCF21 CELSR1 GATD3 COL18A1 CDH2 TM4SF1 LIMCH1 GLI2 TGFBR3 LTBP3 COL8A1 RND3 TGM2 TNFAIP3 PRICKLE1 FOSL1 IL6
IGF2 SMAD6 DUSP12 IGFBP4 S1PR1 NPTX1 NRN1 GAS1 COL5A2 POSTN VSIG2 NTN1 OSR2 RGS2 PAPPA PODXL FBLN5 MAF TMEM100 ZEB2 FBLN2 CXCL14 KLF2 LOXL1 SERPINE2
EBF3 NNMT CDKN1A SULF2 PLAT SULF1 NIBAN1 PTX3 BNC2 PRSS23 LAMA4 MYC CCND1 PMAIP1 GPNMB SEMA3C EN1 MRTFA HEY1 VCAM1 LRRC32 AXL NRG1 NFIL3 ENPP2
TFPI ANXA3 ACTG2 CEBPD ANXA1 NES EBF2 LGALSL HAND2 DUSP6 NID2 NELL2 SOX2 FGF13 PPARG DLX2 FOSL2 CYP26B1 IGFBP6 PHLDA1 SYNM DUSP4 CRYAB LIF BMP6
PLK2 TBX1 TGFB1I1 MEST DDIT4 COL6A2 CCN4 LAMB1 CNN1 PLPPR3 CXCL1 ID2 PGF MAFF LTBP1 DSP KLF5 FBN2 VIM CDH5 DPYSL2 STC1 POLR2D CXCR4
